Organism: Homo sapiens
Source: ChEA3 tissue library, all tissues
Content: genes co-expressed with the factor in samples of this tissue

Co-expressed genes (300):
AC007389.1, RP11-2C24.5, SCG5, SLC30A8, GCG, GRHL1, CHGB, TTR, CPE, SCG3, SCGN, PCSK2, RALGPS1, TM4SF4, SSR4, CYSTM1, NEUROD1, UNC79, AC108448.2, CH17-472G23.1, RFX6, CFC1, RIN2, RP11-757C15.4, ACVR1C,
PEMT, NAA20, ERO1B, QPCT, HEPACAM2, ARFGEF3, UCN3, RAB3B, RGS4, RP11-5A19.5, FXYD6-FXYD2, PLPPR5, PTPRN, FAM201B, HSD17B14, RP11-311P8.2, PAPSS2, ELAPOR1, ENPP2, MRAP2, NKX2-2, SEC11C, TMED4, RNF2P1, SLC16A12,
CRYBA2, TPD52, SYNGR4, TMEM176B, TMEM59, ERLN, HMGCLL1, BEX1, ELL2, WNT4, GC, FAP, GAD2, ZDHHC2, GPX3, RP11-508N22.9, RNASEK, SLC38A4, SCGB2A1, RP11-51L5.5, ABCC8, SAR1B, RP11-385J1.3, GCH1, MOB1B,
FXYD2, KCNMB2, TMEM61, RIMBP2, TTC8, PARM1, TSPYL1, PAM, RP11-460G11.2, YWHAEP1, SLC7A2, CADPS, LIN7C, BRS3, RP11-403B2.10, FAAH2, MTMR7, NEBL, PTEN, SLC29A4, PALS2, SCG2, SST, RP11-5A11.1, PHKG1,
RBMS2P1, TUSC3, CD99, SSX2IP, PCSK1, TTC9C, CPNE8, MAFB, SLC7A8, DEPP1, TRO, GLS, DUSP15, DNAJC12, KCNK16, CEP126, AC078899.3, HERPUD1, DHPS, SEC22B, LL0XNC01-240C2.1, RP11-213G2.1, SYT14, MYO3A, RAB21,
G6PC2, SERTAD4BP, ARHGAP1, MATCAP1, CBX6, LOXL4, ATF7IP, ZNF550, RP1-138B7.4, LCLAT1, DYNLT3, CNTN4, RNASEK-C17orf49, ZBED1, CASR, MARCHF6, FNBP1P1, FOCAD, ARL14EP, PTPRN2, USH1C, SMIM22, REEP3, FNIP1, AC009945.4,
PRELID3B, C2CD4B, SLCO5A1, SLC25A34, ZNF209P, ZNF174, FRRS1L, MBOAT4, SAMD12, TMED6, PLCXD3, RNF180, FGF12, ALDH1A1, MIA2, CSNK1A1, RGS9, MAGEE1, SMARCE1P2, FAM76A, MAN1A1, CD99L2, CACNB2, KCNA5, GDA,
ST8SIA3, TM2D1, CDC42BPA, TMEM17, AMER3, TXLNA, C11orf52, ATP6V1G1, TSC1, ABCA5, MRLN, AKAIN1, THAP5, FAM174B, FNDC3A, SSR1, CFC1B, PFKFB2, INS, NOL4, GABRB3, TENT5A, UNC80, TTC13, F10,
R3HDM2, PDX1, TBC1D24, PAIP2B, RGPD5, RP3-354N19.3, ZBTB37, KCNH6, SLC36A4, TTC22, CLTRN, IGIP, PIGP, GPR119, ZNF573, C2CD4A, GCK, CXXC4, ST18, SLC45A1, ANO5, PRPH2, FAR2P2, TCF24, BEX2,
CMTM8, LRP11, POU6F2, CD200, TMEM263, RTN3, MPC2, TMEM236, RP11-163E9.1, RPH3AL, EYS, SMIM24, CTAGE11P, RIPPLY2, PDRG1, RP11-687F6.4, SPCS2P4, TOB2P1, CNTN1, HMGB1P47, SLC35G2, GPR75-ASB3, ACTR10, CARMIL1, STXBP4,
ANXA7, SHISAL2B, RP4-673D20.3, CTC-338M12.13, GSTO2, ESRRG, NR0B1, TMEM14A, HNRNPA1P55, USP2, RAB33B, MCOLN3, UBE4A, TRAPPC2, AC145141.1, RP11-781E19.1, DLX1, CYP4V2, EEF1AKMT2, RALYL, PRXL2C, PPP1R9A, ASNSP4, CTC-260F20.3, PTPN20,
GOLT1A, MAGI2, CEP15, TMOD1, AC008565.1, CD63, FEV, A1CF, EGR1, RRAGD, SYNJ2BP, SIM1, ICA1, BTNL2, PCDH17, VAMP4, DNAJC3, PCSK1N, SLC7A14, MORN4, FGF14, KLHL8, ZNF252P, RAB18, OR7A5

Transcription factor: ISL1 (ISL LIM homeobox 1)
